GO term: pulmonary vein morphogenesis
Species: Gallus gallus
Database: Gene Ontology annotations
Description: The process in which the anatomical structure of the pulmonary venous blood vessels are generated and organized. Pulmonary veins are blood vessels that transport blood from the lungs to the heart.
Identifier: GO:0060577
Parent terms: is a venous blood vessel morphogenesis
Aspect: biological process
Evidence codes: IEA electronic annotation

Genes annotated directly (1):
- TBX20 (T-box 20): involved in, IEA
